# GO0048168 regulation of neuronal synaptic plasticity

Organism: Homo sapiens
Source: miEAA, miRWalk GO mature

microRNAs (26):
hsa-miR-1-3p, hsa-miR-100-5p, hsa-miR-122-5p, hsa-miR-124-3p, hsa-miR-130b-3p, hsa-miR-133a-3p, hsa-miR-149-5p, hsa-miR-150-5p, hsa-miR-155-5p, hsa-miR-186-5p, hsa-miR-18a-3p, hsa-miR-222-3p, hsa-miR-26a-5p, hsa-miR-26b-5p, hsa-miR-29a-3p, hsa-miR-29b-3p, hsa-miR-335-5p, hsa-miR-378a-5p, hsa-miR-421, hsa-miR-425-5p, hsa-miR-454-3p, hsa-miR-615-3p, hsa-miR-877-3p, hsa-miR-92a-3p, hsa-miR-93-5p,
hsa-miR-941
